microRNA set: positive regulation of interferon-alpha production (GO:0032727)
Species: Rattus norvegicus
Database: miEAA, GO Annotations indirect mature

microRNAs (5):
rno-miR-1-3p rno-miR-141-3p rno-miR-181c-5p rno-miR-199a-5p rno-miR-27a-3p
